Organism: Homo sapiens
Source: miEAA, NPInter mature

microRNAs (118):
hsa-miR-155-3p hsa-miR-324-3p hsa-miR-3169 hsa-miR-186-3p hsa-miR-466 hsa-miR-22-3p hsa-miR-505-3p hsa-miR-3140-3p hsa-miR-410-3p hsa-miR-611 hsa-miR-369-3p hsa-miR-659-3p hsa-miR-218-1-3p hsa-miR-3133 hsa-miR-1184 hsa-miR-4282 hsa-miR-570-3p hsa-miR-509-3p hsa-miR-548j-5p hsa-miR-4255 hsa-miR-630 hsa-miR-2113 hsa-miR-130a-3p hsa-miR-3163 hsa-miR-2053
hsa-miR-4302 hsa-miR-374a-3p hsa-miR-616-3p hsa-miR-1301-3p hsa-miR-147a hsa-miR-302d-3p hsa-miR-489-3p hsa-miR-655-3p hsa-miR-4256 hsa-miR-607 hsa-miR-3131 hsa-miR-381-3p hsa-miR-218-2-3p hsa-miR-380-3p hsa-miR-595 hsa-miR-582-3p hsa-miR-487b-3p hsa-miR-3161 hsa-miR-517b-3p hsa-miR-578 hsa-miR-183-3p hsa-miR-4323 hsa-miR-448 hsa-miR-548a-5p hsa-miR-548b-3p
hsa-miR-409-3p hsa-miR-302a-3p hsa-miR-4275 hsa-miR-4317 hsa-miR-335-3p hsa-miR-302b-3p hsa-miR-3146 hsa-miR-142-3p hsa-miR-548c-3p hsa-miR-3194-5p hsa-miR-587 hsa-miR-452-3p hsa-miR-548t-5p hsa-miR-577 hsa-miR-581 hsa-miR-376c-3p hsa-miR-3171 hsa-miR-374b-3p hsa-miR-625-3p hsa-miR-509-3-5p hsa-miR-28-3p hsa-miR-2116-3p hsa-miR-4277 hsa-miR-449b-3p hsa-miR-643
hsa-miR-634 hsa-miR-4316 hsa-miR-1202 hsa-miR-493-3p hsa-miR-633 hsa-miR-548l hsa-miR-203a-3p hsa-miR-656-3p hsa-miR-498-5p hsa-miR-524-3p hsa-miR-1245a hsa-miR-548h-5p hsa-miR-29b-2-5p hsa-miR-2054 hsa-miR-664a-3p hsa-miR-592 hsa-miR-300 hsa-miR-548w hsa-miR-454-3p hsa-miR-548k hsa-miR-338-3p hsa-miR-3152-3p hsa-miR-3174 hsa-miR-1224-3p hsa-miR-1294
hsa-miR-3117-3p hsa-miR-520d-3p hsa-miR-548i hsa-miR-1228-3p hsa-miR-126-3p hsa-miR-16-1-3p hsa-miR-921 hsa-miR-548d-3p hsa-miR-574-3p hsa-miR-567 hsa-miR-548n hsa-miR-559 hsa-miR-644a hsa-miR-2355-5p hsa-miR-33b-3p hsa-miR-600 hsa-miR-556-3p hsa-miR-33a-3p

microRNA set: MAP4K3
